GO term: heart induction
Species: Gallus gallus
Database: Gene Ontology annotations
Description: The close range interaction between mesoderm and endoderm or ectoderm that causes cells to change their fates and specify the development of the heart.
Identifier: GO:0003129
Parent terms: is a organ induction; is a regulation of heart morphogenesis
Regulates: positively regulates heart field specification
Aspect: biological process
Evidence codes: IEA electronic annotation

Genes annotated directly (3):
- BMP2 (bone morphogenetic protein 2): involved in, IEA
- BMP4 (bone morphogenetic protein 4): involved in, IEA
- GATA5 (GATA binding protein 5): involved in, IEA
